Organism: Homo sapiens
Source: miEAA, NPInter precursor

microRNAs (2):
hsa-mir-6807 hsa-mir-98

microRNA set: NONHSAG013417
